Organism: Homo sapiens
Source: DSigDB
Evidence: approved drug, PubChem bioassay activity

Targets (1):
- TBXAS1 (thromboxane A synthase 1): IC50 4.023 uM

Compound: Trovafloxacin
